C20orf57
Homo sapiens, Harmonizome dataset Pathway Commons Protein-Protein Interactions

chromosome 20 open reading frame 57.  (NCBI Entrez Gene Database, 83747)

Link: http://www.ncbi.nlm.nih.gov/gene/83747
Set type: interacting protein
Association: protein-protein associations from low-throughput or high-throughput protein-protein interaction data
Measurement: association by data aggregation

Genes (320):
PSMC1, CALD1, SQOR, DDX24, ABL1, INSM1, ARFGAP1, SGO2, AHNAK, RAB11FIP5, HADHB, DIRAS2, CFL1, EHHADH, ZNF703, CALCOCO2, YAF2, CPSF2, ZBTB18, OPHN1, NCK1, TAF2, PPIP5K2, CLSTN1, PSMA3,
USP36, IGF2BP2, SMYD4, CTBP1, KIAA0319, CCM2L, MIB1, POP4, ABCA9, PCBP2, ERBIN, HCFC2, BUB1, CBFB, KANK2, ARID4B, CNOT11, ELAVL1, ZNF106, AGK, ETV3, CYBA, DNAH8, TNR, GPR158,
KALRN, GFPT1, HNRNPC, FRMPD4, SEC11C, ZNF586, PGD, CNOT4, MAX, XYLT1, SIPA1L3, PRRC2A, PRR11, CACNA1G, ZNF354B, USP10, RBFOX2, RBM39, NAV3, RUNX1, RIMS2, MYC, FRMD6, PITX2, NPR1,
GTF3C4, SMTN, ABCA1, SBNO2, PKM, ST6GALNAC6, RRM1, FZD10, HSPB1, LUZP1, PDLIM4, TRAK1, CHAF1B, MAGI1, TUBB6, NRDC, FLNA, BRWD1, MYO1D, PLA2G4A, SYNE1, NPTX2, ZC3H7B, MFHAS1, NAIP,
KLF10, UQCRFS1, MCTP2, CYP2U1, OBSCN, RAG1, TMEM131L, SHANK2, SERPINH1, CENPV, TRABD2A, DYNC1LI1, NCOR1, CNTN5, RPS21, JUN, LOX, AHNAK2, FYN, GRB2, ABRA, LCN12, MRTFA, ACACA, TRPM1,
GSK3B, ITGAL, ZNF541, OTUD4, MYO18A, RPRD2, ANLN, RUNX2, PLCG1, H2AZ1, ARID5B, RBM10, PDHA2, SDF4, DHX58, PREX2, SAMD9L, IL1B, KMT2A, ALPK3, SHE, SDHA, CLEC11A, CEP170, SRC,
MCF2L2, H3-3A, H2BC14, KIF20B, TNFRSF18, ETV6, RAD50, WIPF1, BAHCC1, MAST4, PDS5B, HOXA10, FN1, PRKAR1B, DDX51, RRP1B, NFIL3, SUCLG2, ELFN1, MAP1A, PPP2R3B, PHF6, PHF20, CKAP4, TDG,
DDX47, LBX2, TPH1, GABRR1, LRP1B, UBA52, TPP1, FOXC2, PLEKHH1, FANCM, DPM1, HOXB5, FAF2, TRRAP, USP48, HK1, PML, ERP44, HIRA, NUP98, SACS, CDC42EP1, TNS2, PTBP1, BPTF,
BRD10, HSD17B4, MATN4, ZFHX3, CTR9, TENM2, C4A, DENND6B, GEMIN5, IMMT, FZR1, SNRPD2, TEX2, AIFM2, TUFM, MUC3A, EXOSC1, AGPAT1, CDC26, AJAP1, TMPRSS11A, CFAP91, ZC3H18, PADI2, PALD1,
ARG1, LIMS1, POLG, H1-1, CDK5RAP2, RPL26L1, CAVIN3, NPC1L1, ZBTB40, RPS2, MIDEAS, CSF1, ZZEF1, SPATA31H1, RFX7, SUCLG1, SNRPF, EP400, PLOD2, TXN, CSMD2, RPS16, ABCB1, RALGAPA1, MAP3K5,
RPP30, MTRF1, KIF12, SLC25A10, XKRX, SETX, UBA1, UBC, LGALS7B, MAP3K7, ATP5F1C, ATP5PO, KCNG3, LGALS1, CEP55, CDV3, ZNF740, MRGBP, TBL2, FAM117B, MAGEB10, TNPO1, CRK, PFDN2, KARS1,
QPCTL, ACTC1, MAP7D1, H2AC4, FASTKD1, TRAP1, ADNP, WDFY3, ADAMTS20, TUBA4A, ATM, SH3RF1, PSMD2, MCM4, FOSL2, DNAJB12, MUC5AC, SMARCA5, DACT1, DIP2B, FERMT3, IL16, ATP6V1D, NOMO2, MED12L,
BICRA, SNX19, CROCC, PRG4, SMC6, PPA2, PIK3R1, UBTF, MRPL14, TUBB3, AP4B1, DYNLRB1, NCOR2, RPS27L, EPC1, POLR3A, DENND3, RBFA, ACACB, MAP3K1
